Transcription factor: ZNF575 (zinc finger protein 575)
Species: Homo sapiens
Database: ChEA3 tissue library, upper GI
Content: genes co-expressed with the factor in samples of this tissue

Co-expressed genes (300):
PHB1P4, CH17-53B9.2, EEF1E1-BLOC1S5, NUTF2P6, HUS1B, CTB-47B8.1, RPL7P44, ADAMTS8, ULK4P1, RP11-462B18.1, C1DP1, RP1-272E8.1, RP11-106M7.4, GOLGA8T, PRPH2, ZFP69, ARFRP1, TRMT61A, MMP28, RPL15P2, RPL21P11, PITPNC1, EPOR, ACBD6, WLS,
KAZALD1, AC022182.2, SLC22A3, SMU1, MAGIX, AC019050.1, GUCA1A, RP11-264F23.1, ZBED10P, CCDC136, NELL1, CTD-2073O6.1, PRODH, TMSB4XP2, MARCHF4, NDUFAF7, FAM229B, RAB9A, RP11-446E24.4, PPIC, TCEA1P4, FAM120AOS, C11orf24, AL031664.1, OR7E55P,
BDH2, IGF1, ACTA2, GTSF1, PLBD2, FBXO8, FARS2, RPL3P7, MRPL45, RBFA, TMEM253, TPO, ROM1, SUGT1P3, TBCA, RPS23, TAPBPL, TGIF2-RAB5IF, LYLDT1, ST6GAL2, TMEM191A, SMIM15, STOX1, CHRNB1, MS4A5,
CTXND1, TMEM263, B3GNT8, AC098828.3, ULK4P3, RP11-440K22.1, CLIC1P1, RPL23AP29, MRPL50, BOD1, B3GALT6, TAFA1, S100G, RP11-434D2.9, CTD-2528L19.4, AP004290.1, RTF2, STARD3NL, RP11-551L14.7, RPS3A, SLC25A52, RP11-3K24.3, RP11-324H7.1, CTC-448F2.3, CRIPT,
RP11-574M7.2, RP11-678D18.1, CD300LG, GTF2E2, OR6C4, RP11-93H12.3, FBXL17, CTD-2315A10.2, AC245015.1, CEP57L1P1, AC007000.10, RPL21P109, RP11-451O13.1, CD200R1L, GRIK3, HAX1, PPIAP23, PPP1R11, CEP131, CTD-2108O9.4, RP11-296O14.1, PCSK7, KB-1907C4.2, CTD-2576F9.1, PAX6,
SNRPCP11, SNRPCP10, BCLAF1P2, SMC1A, NBPF20, AC009237.11, RP13-75G22.1, TIMP2, RP11-432F4.2, SLC22A10, AF186192.5, SDCBP, ZNF735, RP11-471G13.5, TUBB3P1, CTC-260E6.2, ADSS1, GAPDHP39, GLCE, PRR4, SEPTIN4, TEKT5, H2AZP4, CYP2U1, HECTD3,
HSPD1P6, VSTM2B, GAGE12E, RP11-134F2.7, RP1-308E4.1, RP1-140J1.4, RP11-570P14.1, MAP7D3, RPS12P24, RPL5P35, NKAIN2, AC108039.1, FXN, RP11-133N21.7, TMED5, CPSF1, SETP6, SNAI2, PATE2, ADCK5, ZNF555, PLCZ1, CHCHD1, PGAP6, ST7L,
RPL23AP38, CTC-451P13.1, MPLKIP, AC105399.2, CTD-2248H3.1, ZNF467, FKBP3, PARP8, THPO, RPS4X, RPL23AP75, PSG4, CATSPER3, CDC37L1, OR7E109P, VRTN, NDE1P2, RPL21P24, LAMP5, RIC8A, OR10R1P, SLC38A3, GTF2F2, PDLIM3, RP11-267J23.4,
FAM234B, MPP2, MATN2, RP11-83J16.1, NRDE2, DCT, FUBP1, DNAJC1, ZNF84, TVP23CP1, CDC73, AL365202.1, MTND2P29, MRPL54, SNAPC2, GRP, ZNF181, ZNF587P1, ERCC2, PTCH1, RPS20P33, RP11-309L24.6, CCDC77, SPAG8, TMSB10P1,
LRRC10, AC007560.1, MYCN, MCEE, SF3B6, KASH5, ISCU, PTMAP3, LIG3, OLAH, ARL6IP5, CA5BP1, KCNK3, ANAPC4, RP1L1, KDELR3, RP13-140E4.1, MOXD1, PARP1P1, RPS12P2, ABCF1, TXNDC15, C8orf76, NLRP5, CNOT11,
RPL12P20, RP11-651P23.2, AC107982.4, RPS27P18, BMP7, RPL23AP82, SNTA1, TWF2, RPSAP43, GYG2, CXCR2P1, TYW2, AC108868.3, RPS26P21, DRD2, SEPTIN14P12, COMMD8, BCAN, INSYN2A, ZSWIM2, SDHB, DNAJC27, RPS27A, RP11-435F13.2, NTSR1,
GTF3C6, CT45A11P, UXT, PLP1, LRRC53, TRIM3, C1DP2, SLC8A1, JAKMIP3, DEPDC4, CHIT1, MXD4, MINAR1, SEPTIN7P7, FER, RP11-389C8.1, TRPA1, CORO2B, ROPN1, RPL6P21, SLC7A14, KRT8P36, RP11-157K17.5, APBA2, HEY1
